Organism: Homo sapiens
Source: Enrichr library Rummagene signatures
Set type: gene sets mined from supplementary tables of open-access papers
Resource: https://rummagene.com/

Labelled down (538):
ABHD3 ACAA1 ACAP1 ACBD3 ACER3 ACOT13 ACP7 ACTR10 ACTR3B ACVR1B ACYP2 ADAMTS10 ADAMTS13 ADGRL1 ADPRM ADRA1B AGAP1 AKAP9 ALG3 ALG9 ALKBH2 ALKBH8 ALPK1 ANGPT2 ANGPTL6
ANKRD11 ANKRD12 ANKRD26 ANKRD37 ANKRD44 ANXA2 ANXA2P2 AP1M1 APOLD1 ARC ARID1A ARID4B ATP5F1E ATP5F1EP2 ATP5IF1 ATP5MK ATP6V0C ATP6V0E2 ATP6V1D ATRX ATXN2 ATXN7L3 AUH BAIAP2L1 BAX
BAZ2B BCL2L11 BEST1 BMP8A BMP8B BPGM BTD C8orf44-SGK3 CACFD1 CBX8 CCDC112 CCDC126 CCDC142 CCDC159 CCDC66 CCDC91 CCL28 CCNL2 CD302 CD320 CD63 CD68 CD72 CDA CDC42EP5
CDK11A CDK11B CDKN2D CEACAM19 CEBPB CELSR2 CEP152 CEP290 CETN3 CFAP263 CFDP1 CHD3 CHD7 CHPT1 CLCN2 CLDN14 CLDND1 CLK2 CNPY2 CNTF CNTLN CNTN1 COL16A1 COL5A1 COL6A3
COQ10B COQ3 COX17 COX20 COX6C CPD CPEB1 CRACR2B CRAMP1 CRIPT CRPPA CSAD CSF1R CSNK1E CSTB CTAGE1 CTAGE15 CTAGE4 CTAGE6 CTAGE8 CTAGE9 CTBS CTSZ CWC27 CWF19L2
CYFIP2 CYP24A1 DAZAP2 DCP1A DGCR2 DISC1 DLD DLG3 DMGDH DMPK DNAJB9 DNAJC21 DNAJC5 DNPEP DNTTIP1 DPF3 DPP4 DSCC1 DST DTNB DYNLT4 DYSF EBAG9 EBF1 EDA2R
EEA1 EFS EHMT2 EIF1AX EIF1AY EIF3A EIF5B EMC10 EMG1 ENTPD7 EP400 EPB41L4A ERFE ERMARD ERVFRD-1 ESM1 EVI2A FAAH FAHD2A FAHD2B FAM186B FAM3C FANCB FBXO10 FHDC1
FKBP1A FKBP1C FLNC FLVCR1 FNTA FOXO4 FSTL3 FTSJ3 GAA GADD45A GALM GATA2 GATAD1 GCSAM GDF6 GFRA2 GGACT GGNBP2 GIT2 GLMP GNAL GNG10 GOLGA4 GOLIM4 GORAB
GPR137C GPR158 GPR4 GREB1L GRIA3 GRIK2 GTF2A2 GTF2H5 GTPBP1 GTPBP10 GTPBP6 GTPBP8 H1-2 H1-3 HAX1 HCLS1 HDAC4 HDX HERC2 HES6 HINT3 HSBP1L1 HSPA12A HSPA2 HSPG2
HYCC2 IDUA IER3 IFFO2 IFNAR1 IFT38 IFT46 IGFLR1 IGIP IL16 INCA1 INSYN2A ITGA9 JRK KCNK1 KCNK6 KCNRG KCTD15 KDM4A KDM4B KIF3A KIF5A KL KLHDC1 KMT2D
KMT2E KNOP1 KRT15 LAMA5 LAMTOR2 LAPTM5 LDLRAD2 LENG8 LIN7B LPCAT1 LPP LRATD2 LRBA LRP1 LRRC4 LRRC61 LRRC71 LRRC8E LRRFIP1 LTO1 LURAP1 LY75 LY75-CD302 LYN LYNX1
LYNX1-SLURP2 MAD2L1BP MANEAL MAP3K5 MAPRE3 MATCAP1 MATN1 MATN2 MED26 MED29 METTL24 MIA2 MLXIP MPP3 MREG MRPL13 MRPL34 MRPS30 MTA3 MTMR3 MTMR9 MTRFR MXI1 MYPN MZT2A
MZT2B N4BP2 NCKAP5 NCOR2 NDUFA1 NDUFA12 NDUFB11 NDUFB9 NEURL2 NFAT5 NFYB NGF NKIRAS1 NME1 NODAL NOL7 NPHP3 NPY4R NPY4R2 NTAN1 NTN1 NUDT18 NUDT22 NUDT4 NUPR1
NXPH4 OCEL1 ODF2L OPLAH OSGEPL1 OSGIN2 PAMR1 PAX3 PAXX PCBP1 PDE4B PDLIM3 PDS5B PDXK PDZD7 PEBP1 PHAX PITPNA PKP1 PLBD2 PLD1 PLD5 PLEC PLEKHG3 PLP2
PLPPR4 PLXNA2 PLXNA3 PMCH PMCHL1 PMCHL2 PMS1 PNMA1 PNN POLR1C PPIP5K2 PPP2R2D PPT2 PRG4 PRKACA PRKN PRR18 PSD4 PTBP2 PTGDR2 PTGFRN QDPR QSER1 R3HCC1L RAB3IP
RAN RANBP2 RASSF5 RBIS RBMX2 RCCD1 RICTOR RIPOR2 RPL39 RRAD RSF1 RSRC1 RTL1 RTL6 RUNX2 RUNX3 S100PBP SAFB SAPCD2 SARDH SCARB1 SDCBP2 SEC11A SGK3 SGTB
SH2B1 SHFL SIK3 SLC11A2 SLC16A3 SLC17A7 SLC23A2 SLC25A25 SLC25A4 SLC2A1 SLC36A4 SLC39A3 SLC3A1 SLC67A2 SLC6A8 SLC7A11 SLC9A5 SLCO3A1 SLK SMIM8 SMOX SOCS3 SOWAHC SP4 SPATS2
SPEN SRP68 SRPK3 SRSF9 SS18L1 SSU72 ST8SIA2 STARD9 STK25 STX11 STYX SUPT5H SUPT6H SWT1 SYPL1 SYTL2 TAF15 TAF8 TAFA5 TBK1 TBX19 TCEA3 TDG TECPR1 TFPI2
TFPT TIMM23 TIMM23B TLCD2 TM2D1 TM6SF1 TMC7 TMED9 TMEM102 TMEM186 TMEM208 TMEM223 TMEM255B TMEM268 TMEM33 TMEM35B TMPPE TMSB10 TNRC6B TPP2 TPRKB TPTEP2-CSNK1E TRERF1 TRIM52 TRIP11
TRMT13 TRMT1L TRPV3 TSLIG3C TSTD3P TTC39C TVP23B TVP23C TVP23C-CDRT4 UACA UNC93B1 UQCC3 UQCRH UQCRHL UROS USP46 USPL1 UTP11 UTRN UTS2B VBP1 VMA21 VSIG10L WAC WDR38
WDR59 WDR90 XIRP1 YIPF2 YIPF4 YOD1 YPEL4 ZBTB20 ZBTB25 ZC3H13 ZDHHC2 ZFAND2A ZFHX3 ZFP14 ZMIZ2 ZMYND19 ZNF117 ZNF326 ZNF429 ZNF438 ZNF490 ZNF493 ZNF503 ZNF518B ZNF595
ZNF600 ZNF708 ZNF716 ZNF718 ZNF726 ZNF728 ZNF732 ZNF821 ZNF880 ZNF90 ZNRD2 ZNRF3 ZSCAN30

Gene set: PMC4627227-oncotarget-06-17938-s002.xlsx-SR Treated Down Only-Gene Symbol
Study: PMC4627227
